# immunodeficiency 27A

Organism: Rattus norvegicus
Source: Rat Genome Database disease ontology annotations
Evidence codes: ISO sequence orthology

A primary immunodeficiency disease characterized by high circulating levels of IFNG, failure of cellular responses to IFNG, and early and often fatal mycobacterial infections that has material basis in homozygous or compound heterozygous mutation in the IFNGR1 gene on chromosome 6q23.3.

Genes annotated directly (4):
- Ifngr1 (interferon gamma receptor 1): ISO from OMIM; ISO from ClinVar PMID:10192386
- Il12rb1 (interleukin 12 receptor subunit beta 1): ISO from ClinVar PMID:25741868
- Ifngr2 (interferon gamma receptor 2): ISO from ClinVar PMID:28492532
- Card11 (caspase recruitment domain family, member 11): ISO from ClinVar PMID:25741868

Identifier: DOID:0111955
Synonyms: autosomal recessive mendelian susceptibility to mycobacterial diseases due to partial IFNgammaR1 deficiency; autosomal recessive mendelian susceptibility to mycobacterial diseases due to partial interferon gamma receptor 1 deficiency; autosomal recessive MSMD due to partial IFNgammaR1 deficiency; autosomal recessive MSMD due to partial interferon gamma receptor 1 deficiency; IFNGR1 DEFICIENCY, AUTOSOMAL RECESSIVE; IMD27A
Parent terms: is a autosomal recessive disease; is a primary immunodeficiency disease; is a Nontuberculous Mycobacterium Infections
